# Central medial nucleus of the thalamus

Organism: Mus musculus
Source: Enrichr library Allen Brain Atlas
Set type: genes expressed above or below the brain average in a brain structure
Resource: http://www.brain-map.org/

Up-regulated or higher (301):
Ctla4, Necab1, Zfp423, Flnb, Efl1, Dcstamp, Gjc1, Kcna4, Tspan4, Pamr1, Gdf11, Fcgr2b, Rasl11a, Ap2a2, Tgds, Ifnb1, Birc3, Trps1, Hemgn, Shc3, Mthfr, Ankrd6, Erp44, Rims3, Ybey,
Crb1, Gpr12, Chst8, Kcnip4, Creg1, Ildr1, Slc22a16, Mark4, Adamts12, Iqck, Arhgef5, Rhoc, Bloc1s1, Snx29, Tmem8b, Lbx1, Pyy, Zfp639, Mef2a, Prkcd, Unc80, Nkd1, Ripk4, C2ORF72, Inpp4b,
Uros, Alpi, Col25a1, Rorb, LOC102288414, Ms4a8a, Plcb4, Plxdc2, Dkk2, Evl, Retreg1, Osbpl3, Osbpl5, Tnfsf18, Tcf7l2, Asb9, Id4, Gpc1, Ptpn4, Zfp579, Cacnb2, Cacng4, Pmvk, Zbtb10, Traf4,
Grm1, Zfp804a, Prkg2, Nrxn1, Kcnj12, Cbln4, Oprm1, Epha1, Ctnnb1, Pglyrp3, Amotl1, Slc39a8, Ggps1, Itm2b, Tox, Clmn, Vangl1, Gss, Ifitm3, Tln2, Mical2, Rora, Cenpk, Tm4sf20, Mrps28,
Ero1b, Tecta, Mast1, Slc13a2, Nin, Slitrk6, TCTE3, Igsf5, Abhd16b, Ccdc136, Akr1e1, Far2, Ddah1, Polk, Tmem236, LHFP, Gpat2, Tox3, Calb1, Mgat5b, Lef1, Kcnc2, Adamtsl2, Prdx4, Stard10,
Sox2, Slc17a8, Setbp1, Oxsr1, Agfg1, Shisa9, Zic1, Ankrd34c, Gbx2, Ntng1, Lypd6, Eml1, Srgap1, Septin10, Gpr153, Pgk2, Rcn1, Col12a1, Or14j1, Igfbp7, Phka2, Fam20c, Dnai3, Suv39h2, ACSM2A,
Ccdc116, Pard6b, Traf5, Ddhd1, Dync1li1, Rab3c, Oxr1, Stx3, Stard6, Sh3kbp1, Ttc19, Ceacam20, Timp3, Tdrd7, Rreb1, Mcub, Adgra1, Gstm2, Cacna1g, Camk2d, Rbfox1, Itga2, Gbx1, Ascl1, Ppp4r4,
Gtf2ird1, Pdp1, Mrgprd, Marco, Snupn, Notch4, Ilk, C9ORF142, Syt8, Pirb, Sntb1, C1ORF95, Axin2, Maob, Tmem150c, Irag1, Lrrc8b, Rims2, Pik3c3, Capsl, Irx4, Adarb1, Gc, Hpx, Mettl8,
Agr3, AIM1, Cit, Adra2b, Tent5d, Ibsp, Hrh3, Sub1, Syt9, Avp, Arhgap6, Scgb1a1, Tbck, Spg7, Esyt2, Neurl2, Ptp4a3, Gabbr2, Gsto2, Zdhhc22, Myo1b, Ramp3, Zfp428, Trpm6, Abhd12b,
Sh3d19, Cnn2, Nanos1, Alk, Man2b2, Gusb, Arhgap19, Chrnb2, Prox1, Gabra4, Blvrb, C17ORF80, Fryl, Agrn, Postn, Crygc, Ubr7, Rusc2, Ptpn3, Ccl4, Cacna1c, Tnnt1, Magee2, Spock1, Plekhg1,
Galk2, Snx31, Spock3, Rest, Bbx, Avpi1, Ets1, Anapc7, Samd5, Gjd4, Egr4, Slc23a2, Il12a, Bmal1, Ptk6, Grid2ip, Rem1, Pkmyt1, Tgfb1, Zmat4, L1cam, Sdk2, Il4ra, St3gal4, Myom1,
Shisal1, Pde7b, Ogg1, Xylt2, Prkch, Nt5dc3, Fem1c, Dpysl5, Inpp5a, C4ORF50, Nrip3, Lrtm2, Itga8, Rgs16, Slc29a1, Ubqlnl, Slc25a37, Hjv, Cyld, C2ORF88, Pappa2, Shc1, Cpne7, Gpr4, Igfbp5,
Gcat

Down-regulated or lower (300):
A4gnt Acp3 Acsm4 Adamts7 Adcy3 Adipor1 Aif1l Alkbh5 Ankle1 Apoa4 Apob Apol8 Arl14 Arv1 Asb10 Atp10b Atp8b3 B3gat2 B4galt2 Baz1a Bcl2l15 Bcl7b Bhmt Blzf1 Bola3
Bub1 C11ORF84 C19ORF40 C1ORF162 C2ORF76 C2ORF80 C3ORF38 C3ORF62 C8ORF33 Cabp7 Cby2 Ccdc106 Ccdc126 Ccnd3 Cd22 Cd3e Cd8a Cdc20 Cdh26 Cdk2ap1 Chst15 Cib1 Ciita Cldn16 Cln8
Cndp2 Cntf Cog8 Col6a1 Crtap Csad Csrp3 Scp2 Cxcr5 Cyb5d2 Cyb5r1 CYP4A11 Dele1 Dhdh Dhrs7 Dio3 Dmrt2 Dmrta1 Dnajb14 Dpf2 Dpy19l2 Dpysl4 Dram2 Dse Dtx3l
Ebf4 Egln2 Eif2ak1 Erlin2 Etv3 Evi2a Exoc2 F13b Fabp12 Fam78a Fam98a Fgb Flnc Fndc3b Foxs1 Fundc1 Fut1 Gad1 Garin5b Gbgt1 Gcgr Gdf3 Gdpd1 Gins4 Gstm5
Hbp1 Hmcn1 Hmg20b Hmox1 Hnf1b Hnrnph2 Hoga1 Hrh4 Hsd11b2 Hspa14 Hspb2 Hydin Igf2bp3 Ikzf5 Insm2 Insr Itih1 Katnal2 Kcne5 Kctd19 Kdm5c KIAA0586 Kifc1 Klb Klhl8
Klk8 Krt25 Krt31 Krt34 Krt39 L2hgdh Lca5l Lclat1 Lcorl Lefty1 Lgi2 Lgsn Lifr Lman1 Loxl1 Lrrn4 Lrrc66 Lxn Lyzl4 Mapre1 Mblac2 Mc1r Mex3c Mfap1a Mlx
MMP23B Mov10l1 Mrpl24 Mrps6 Pip Mst1r Mtfr1 Mylpf Myoc Naaa Naaladl1 Ncr1 Ndufa8 Nek11 Nfkbiz Nfxl1 Nkap Nlrp6 Nppc Nqo2 Nufip2 Nup37 Nxn Oaz2 Olfm4
Olfml2b Omd OR11L1 Otud6b Oxa1l Pdzk1 Pef1 Pf4 Pfkfb3 Pfn4 Pgap6 Phlda2 Pin4 Pkig Plaat3 Plekhg4 Podn Pold3 Prelid3a Prickle3 Prkd2 Rax Prmt9 Prr16 Pskh1
Psmb8 Psmd10 Qpct Rab34 Rai2 Rapgef4 Rasa3 Rasgef1c Rasl11b Rhoq Rorc Rps18 Rps20 Rras Rrp36 Rspo3 Samd4 Satl1 Scg3 Scmh1 Selenov Septin6 SERHL2 Serpind1 Sertad1
Sf3b4 Sgpp1 Sgsh Shroom2 Sigmar1 Slc16a14 Slc19a2 SLC22A25 Slc22a5 Slc30a8 Slc35b2 Slc7a14 Slfnl1 Smarcc1 Sox14 Sox30 Spata3 Spatc1 Spef2 Spty2d1 Sspn St6gal1 Stc2 Stk32a Ston1
Supt7l Svip Svop Syngr4 Tfap2b Thap12 Thrsp Tlr3 Tmc2 Tmed1 Tmem135 Tmem140 Tmem178 Tmem218 Tmem37 Tnfaip8l2 Tnfrsf12a Tomm70a Tor1b Tpp1 Tppp2 Trh Tst Ttc22 Ttc9b
Tubal3 Txnl4a Uba1 Ubac1 Ubxn8 Ugp2 Unc5a Ush1c Wdr27 Wdr62 Wdr73 Xpr1 Xylb Ypel5 Yrdc Zbtb25 Zc3hav1 Zc3hc1 Zfp14 Zfp24 Zik1 Zmpste24 ZNF184 ZNF567 Zng1
